hsa-miR-196a-5p (part 3 of 3)
Homo sapiens, DIANA-TarBase v9

Targets supported by HITS-CLIP, PAR-CLIP, continued:
UBN1, FRAS1, ACACB, EIF4A2, ZDHHC9, SH3BP4, KDM5A, ELF2, CPEB2, KCTD21, IGF2BP3, DNA2, ATF7IP2, TUBA1B, SBNO2, VAC14, ARFGEF2, TPM4, RAB8A, PHTF2, SS18L1, MCM6, H3C11, TCEAL8, AUTS2,
HDAC4, PTBP2, TRIP11, ARHGAP39, PAM, PTPRJ, EVI5L, RDX, LRRC40, ZDHHC23, FBXO5, TXNDC15, MEF2A, CERCAM, GOLM1, HSPA4L, RNF103, AHCYL2, SPIDR, ACSL3, INTS9, WDR77, EIF4EBP2, NSD3, ARHGAP18,
ZNF638, SUCLA2, ARMC5, PRPF8, SLC68A1, DNM1L, ENSG00000254692, TNKS, ARMC7, ANKRD27, SLC12A6, RASA1, POFUT1, PIP4K2A, HLA-C, MIA3, LUM, ENSG00000248751, XRN1, TRPC3, SH3BP2, FH, HEATR6, PNMA5, RABGEF1,
RNASEK, INTS6L, ZHX2, OTUD5, NTNG1, PCYOX1, VCPIP1, OSBPL1A, TMED2, PAQR7, NT5E, KRT18, MIER3, PGM3, CLCF1, RHBDF1, LCLAT1, ACER3, DCTPP1, KLHL8, HELZ2, CPEB4, PRAF2, NCKAP1, LAMP1,
CIAPIN1, SEC24C, REXO1, ENTPD2, SFT2D3, ADAP1, ERP29, DNAJB6, USP24, COL3A1, OTX1, THSD4, ANKRD12, NHLRC2, IPO5, SARAF, RBM14, EBF1, KDM5C, CDK2AP1, ANKRD26, DOLPP1, FUNDC1, TIMM22, GNPDA2,
HEXB, FAM117A, SLC4A2, SMC1A, SFT2D2, THUMPD1, CHD8, GLUD1, PLEKHM1, MTMR3, CSRP1, MAP3K2, PMPCA, MRTFB, HDAC3, CKAP2, HIP1, EFEMP1, HNRNPA1, TENT4A, ATPSCKMT, KSR2, PHF21A, WNT9A, TNRC18,
RBBP7, TNFAIP1, RPS6KA4, CNKSR1, WAPL, MDH1, UBAC2, PTPRG, RPL4, ALDH16A1, GSK3B, SMAD2, INSR, MRTFA, ERLIN1, VAPB, NHLRC3, ANKRD50, GNAI2, TPBG, RGL1, MFSD6, ETNK1, SYNGR2, UNC93B1,
USP22, EMSY, KIF5B, INTS1, NUDT19, GLMN, SIPA1L3, LIMA1, LRWD1, ABCB8, DAPK3, SLC25A39, DNAJC30, ORC1, CNOT7, EXOSC6, AAAS, CISD2, RNF25, TMCO1, POMGNT2, UCK2, SLC30A6, ICE1, JADE3,
MOGS, MAF1, SLC6A8, USP44, ZCCHC14, PVR, XAB2, EIF2S1, RNF26, BRWD3, TRIM33, ZMYM3, EEF2, SMAD3, ANKRD52, MANEA, PRPF40A, NEMF, CCDC50, PIGT, CD55, CLASP1, NPNT, NOTCH1, SEZ6L2,
ITPRIPL2, ANKS1A, ELOA, MAPK7, YKT6, C8orf76, ZBTB43, E2F6, RBPMS, UBE4B, LFNG, USP10, MAPK13, MSL2, PTPRK, CGGBP1, THBS1, VPS25, COP1, CEP85, PES1, SNX12, P3H1, AAMP, ADAR,
MADD, PRKAG1, LPAR1, MKI67, FRS2, TRAPPC12, LYPD3, APMAP, MCM3AP, H1-4, ITM2B, MIS18BP1, ROBO1, ATG12, MEGF8, CHRNB1, USP28, FAM171A1, VIM, FNTB, EXOSC10, LETMD1, USPL1, EHMT1, PLD3,
TENT5C, ZNRF1, PRUNE1, AGFG2, CLN8, ABCA2, TRA2B, EPHA7, ABCC3, PYGO1, MON2, HMBOX1, SLC29A1, DCP1A, RFX5, FLRT3, EP400, HROB, DGAT2, TRIM32, TSPAN17, GSTO2, MARF1, CD151, NR2C2,
DCAF8, SPTBN2, GALNT1, AKAP13, GNG5, PTPN11, SLC25A22, ACVR2A, PPP2R5E, AKAP1, PRODH, SACS, RAB11B, IRAK1, RNF4, GOLT1B, KCTD13, DOCK6, PIGM, PDE4B, B4GALNT1, SHPK, PABIR1, SRRM2, ZNF445,
SCMH1, CC2D1B, PIGP, FERRY3, ARK2C, FTL, ZNF655, HRH1, IGSF8, ZNF687, BAK1, DHX38, SLC2A12, PNPLA6, PDS5B, MAPK3, DDI2, ZBTB10, AP3D1, METTL16, MON1A, RPS20, TOB2, GORASP2, APPL1,
LRRC59, KIRREL1, BAG5, UNC13B, SLC41A2, SELENON, DHX30, EHD2, CCNY, KIF1B, PGAP3, RAB23, MARS1, BDNF, CNOT6L, LRRC41, PACS2, GPAA1, SREK1, TOPBP1, POLQ, NCOA6, MRPS18B, MIMS1, CDK12,
RBM19, NOL4L, CCND3, BBS7, SLC11A2, ZFYVE16, GOLGA2, KMT2D, FAM222B, POLR3D, TTC3, ZER1, ZBTB41, SDC4, PKN2, PANK3, MDH2, SLC35B2, CANT1, MCM7, CAMSAP1, SPINT1, SPCS1, OAS3, ERVK3-1,
TENT2, CNIH4, EIF2B4, CYB5R1, RAB7A, UBE3B, ARHGAP21, SYNJ2, NDUFB9, CHRAC1, ZNF48, AP4B1, COLGALT1, FBL, DORIP1, CTDSP2, ASH1L, QRICH1, WASF1, PTPA, TFPI, ZNF318, BBX, GXYLT1, SQLE,
CRKL, PHETA1, BRD3, EXOC4, UTP25, DIP2B, RBM25, CHD7, NDC1, KEAP1, ATP6V0D1, ABTB2, UBTF, TMEM161B, YME1L1, BCAP29, REL, PLEKHA6, SAC3D1, POMGNT1, MAFG, TSC2, SLC25A33, E2F2, KAT6B,
MPDZ, ZMYM1, AP2B1, GATA3, TRIM25, CDC34, ZDHHC4, KIF23, OSMR, GYG1, PHF13, BRI3BP, NIBAN1, SART1, RYBP, DOLK, GPATCH2L, P3H4, NUP62, CEP85L, NFIX, ZNF710, KIAA0513, SH3RF1, SNTB2,
PDIA3, GAL3ST1, KIAA1217, RBM27, PHGDH, OSBP2, DIAPH3, HCFC1, DST, KDM4A, RNMT, CD46, NUP160, ATP1A3, PSMD1, DCPS, GNAS, ZNF449, SLTM, NFS1, SLC49A4, RNPEP, NAA25, PALS1, DSTYK,
OGFOD1, GPX8, SFXN1, MRPL4, BAZ2A, TPCN1, ITPKC, SMPD4, OTUB1, REEP5, TUB, DNMT3A, B3GALT6, TPGS2, CERS5, RPUSD1, GRN, TCIRG1, TBC1D20, ATAD2, ANKRD10, TAF10, HLTF, TRAPPC8, BOP1,
LGMN, TWNK, ANLN, UNKL, CSF1, RBCK1, FHL2, FIBCD1, PLXND1, BCOR, DDX17, CNOT6, INTS10, ARCN1, DNMBP, RCOR1, MSH6, PRDM16, ZNF282, GPCPD1, UBR4, SNX4, WDR6, HIRA, EGR1,
ZBTB26, RELCH, MCFD2, WARS2, ATP10D, USP12, ZNRF3, CDK4, ZCCHC7, MBOAT7, RARS1, CDC7, PALLD, PMS1, CDK13, EP300, GNB2, TRAPPC2L, DAPK1, SHOC2, BOK, GFM2, TMEM9, TSPYL4, PLEKHG5,
POLD3, PSMB5, SLAIN2, CRTC2, GBA2, CDH24, KLHL9, OLFM1, IQCE, ANXA2, SMAP2, SUSD6, PCCB, TMEFF1, ADIPOR2, CHMP1A, DLG4, MARCHF5, PANK2, RHOB, GPSM1, MCUR1, MCM4, UFD1, FNDC3A,
SPIN1, CBX2, ZFAT, HDAC6, ERMARD, RNASEH2A, PARS2, PFKFB3, MRPS35, GNAI3, OXA1L, MAP3K6, RBMS2, PPT2, SOX9, BIRC3, HIF1A, B3GNT2, BCAM, MAP2K7, EID2, COG1, PRKCE, ZNRF2, CARF,
EFNB1, LAMTOR5, TSPAN12, OTUD1, SNRPB, ARSK, ZNF628, ADCY6, CYP26B1, ENSG00000249209, CDCP1, HEG1, MARK4, SAE1, PITPNM1, GABARAP, SMARCB1, XPOT, MYNN, EPPK1, DUSP4, GNA12, ATP11B, ZBED1, TMEM38A,
RAF1, ARHGEF18, AP2A2, USP30, PHLPP1, ZNF804A, CROT, RETREG1, TNC, FYRD1, POLR1B, GLI2, OXCT1, GPD2, GALNS, SCAMP3, SURF4, TMC4, ATP5MC3, ABCD4, SOS1, EIF3L, NAF1, WDR36, MRPL53,
CDK8, MAP7D3, EEF1G, PURA, NPC2, PARP14, GTF3C1, TMEM209, CREB3L2, MAP3K21, SORT1, YIPF6, KIF2A, USP34, RUSC2, CFL2, ELF4, CISH, MRPS9, SEMA4C, MCMBP, TNS1, SLC25A37, ILRUN, UBIAD1,
LARS2, LSG1, PCNX3, ZNF823, BLOC1S4, SUCO, PTDSS1, TNRC6C, PEX26, MIER1, AP1M1, EPS15L1, ARID3A, KCTD14, ARHGEF19, TNFAIP8, VPS35, JAGN1, GNG12, B4GALT2, PKP4, DMWD, HMMR, PPRC1, HOMER1,
ERI2, CRAMP1, LASP1, NFAT5, TEPSIN, EIF3A, SCYL2, ELL, DDX19A, TAB3, UCHL5, ARHGEF26, PCIF1, KIAA1549, TSPAN14, COX14, ZNF507, P2RX4, MLLT6, PGRMC1, PTPN14, ZXDB, RNF13, ARFGEF1, CLIC1,
NUP205, ZFP36L2, B4GALT3, SCAMP1, SPOPL, MAU2, WDSUB1, PPP6R2, TAGLN, PINX1, CASP8, BLTP3A, SLC25A24, EIF3J, C22orf39, DOP1A, ECSIT, GRAMD1A, DECR1, ZNF639, SIAH2, SOX5, KRIT1, R3HDM4, TM2D2,
STX16, PTPN18, RFC3, CCNH, ARL4D, SPINDOC, IRF3, CHD2, GNAL, MLLT10, FBXO41, TOR1AIP2, ANKFY1, XPO4, SEC63, DCLRE1A, TSC1, FKBP10, KMT2E, PPP1CC, EXTL3, EIF4ENIF1, LAPTM4B, ESYT2, VPS36,
COTL1, SGTB, EFR3B, NCK1, NR4A3, EGFR, MALT1, TACC3, HIVEP3, RAB5B, DDX39B, TBC1D2B, NCAPD2, FOCAD, FOXN2, SMARCAD1, FUT1, EXT2, CCDC93, AMOTL2, ACTB, ZNF721, ACTG1, IGSF9, KIF20A,
MUC13, PUS7L, CDIPT, SCYL3, DPAGT1, SSR2, ZBTB37, DZIP3, EEIG1, USP47, ITPR3, PPFIA1, CS, MAGT1, MKNK2, H2AC17, ARHGAP27, CDH18, STT3A, HSF1, ABCA12, INSIG1, LONP2, NDUFA7, TNFRSF11A,
DCBLD2, SMURF1, PPP2R2C, LTBP4, EZR, GCAT, POMT2, NUP35, SLC19A2, CSNK1E, NDUFAF3, NRF1, PXMP4, THG1L, DCAF7, IFT57, ZNF33A, PDIA6, SNX18, HOXB4, SLC71A1, SMARCA5, DTX4, UTP6, C2CD3,
LIG1, ARHGAP11A, ASXL2, HAPSTR1, PARD3, PTCD3, HDHD3, PARP4, ARL2BP, ZNF708, SNX33, HACL2, PGAP4, TMEM243, PER1, PLXNA2, MUC3A, UBE2QL1, STIP1, LRBA, ARIH2, TRAF4, CENPN, TPST2, PHACTR4,
IL1RAP, PLAGL2, KATNAL1, DDR1, ATF7IP, GPD1L, G2E3, ERI3, C9orf40, SLC7A6, BCL7A, RBL1, MSI1, DHCR24, CHST14, VMA21, RRP12, AHCY, IP6K1, ADCY7, MYO1B, FBN2, BLTP1, TAGLN2, SLC10A3,
HSPB7, IGBP1, IRF2BP2, PSMG2, DYNC1H1, PTPN4, PTPRU, FBXO28, SOX12, LZTFL1, MEST, ANP32B, BRAF, PPP4R1, PTPRA, GALNT10, HSPG2, NFKB1, MTOR, FAM168A, EDEM1, VPS37A, BFAR, MORC3, RLF,
SMAGP, PNP, SLC6A3, SGPP2, PSMD2, SDC3, P2RY2, AVL9, VKORC1, CNN3, YY1, CTSF, SEC24B, TPCN2, ZBED6, CREBRF, KMT5C, DDX3X, NCOR1, HGSNAT, PABPC4, TNPO3, LAMA5, MYSM1, VPS13B,
SIN3A, SLC66A2, SREBF1, UBE2E1, PLEKHM2, RRAS2, VPS11, RNF152, ATP6V1A, WDR43, ATF6B, FHIP1B, MYO19, KTN1, ERH, ELOC, LARP1B, RTL10, APOO, RNF43, LIMK2, OXSM, SLC16A6, FBXL18, MRRF,
LZTS3, WDFY3, PITRM1, WNK2, TRIM28, COL27A1, CHUK, SLU7, EMC8, PLK4, FZD5, CCNL1, FAT2, TEAD1, NUP153, CAPN15, BAG4, EFCAB14, PPFIA3, MTAP, INTS6, TET2, CDC37, GID4, PHKA2,
TTYH3, EXD2, ZFAND4, LRFN3, CSTF1, OGFOD3, ZNF598, CALM1, PGP, SNX29, H2BC8, MRPL38, CYRIB, DMTF1, ISG20L2, MLXIP, MACROH2A1, PHF8, MED11, PHKA1, RANBP17, GRHPR, ACP1, SNX11, KANSL2,
PCNP, NEK9, GCN1, USP36, L1CAM, TASOR2, SLC25A4, AP5M1, UBR3, HSDL1, SNRNP40, CRTC3, RALGAPB, PCNA, TLL1, CNDP2, NFKBIB, GPR107, PSMA3, C1orf226, DYNLL1, LARP4, RAD54L2, SZT2, PARD6B,
ZKSCAN8, NECTIN1, RBBP4, SLC45A4, SETD6, PPP1R8, PEDS1, TP53INP2, SEC14L1, PAK1, DUSP18, SEC24D, TMED5, ZNF768, VPS33A, ZSWIM8, ATP6V0A2, FLNB, TJP1, PHF23, SF3A1, AFDN, TBL2, ANKRD44, MRPL40,
SLC38A5, ZSWIM6, DAD1, SMAD1, BAHCC1, LCOR, NIN, TMEM120A, ILF3, POGK, OSBPL9, MMP14, SPTAN1, DUSP7, HCCS, ARID2, ASB13, USP3, TAF5L, MRFAP1, TMEM184B, TLN1, TRAPPC14, TMEM214, THAP1,
SFN, EDC4, RPRD1A, AGPAT5, CCND2, ATXN2, API5, JAZF1, DSG2, MEIS2, RAB22A, TRERF1, EZH1, EPHX1, ZNF431, CHLSN, VCAN, CEP97, ATF3, CNNM2, MINDY1, NDUFB8, AKT2, SEC62, MAML1,
TRIM27, ZFC3H1, HNRNPUL1, SECISBP2L, APPBP2, ZNF697, PI4KB, OGDH, SLC12A7, PTP4A2, BSN, PUM2, NCAPG2, ZDHHC17, STARD7, NDFIP1, MGAT1, CPSF7, AMPD2, CYP51A1, GIPR, DAB2IP, TADA1, NPTX1, CZIB,
SEL1L, MRPL34, MMGT1, AIP, SDHC, CNN2, XYLT2, DBF4, HEBP2, DOT1L, EIF5A, RAB30, PAK5, TMEM64, ULBP2, SLC1A4, USP25, NUP37, ROCK2, PDK1, IQCB1, NUP155, FBXW2, KLF4, MED26,
RNF5, KDM7A, SALL3, BCDIN3D, HSD17B10, ALPI, MDC1, POMK, MAST3, PPM1H, TAOK3, HNRNPK, TMED7-TICAM2, PRKAR2A, FANCI, ZRANB1, SACM1L, PAFAH1B3, FRMD6, ZHX1-C8orf76, PRKD2, TMEM87A, HERPUD2, FOXJ3, SCP2,
GTF3C3, FSTL1, LGALS1, GLS, VEZF1, SLC25A36, PKD1, GSN, ATOSB, MTHFR, TXNRD1, TMX2, NSDHL, ADAM10, HNRNPH3, NRP2, LGALS8, CHRM4, MFN1, TPP2, HPCAL1, SPECC1, QPRT, SLC22A5, DIRAS1,
ZNF426, SETX, HBP1, SOCS4, HS2ST1, SLC35D2, ZBTB42, TBC1D9B, SNRNP48, EDNRB, GRAMD1B, ZNF451, ZNF384, BCL7B, NAV3, GSPT1, SF3B5, WDCP, UBR5, SHKBP1, EFHD2, NFATC2, B3GALT2, HEATR1, NIF3L1,
GPSM2, DYNC2I2, CMIP, EIF3M, FDFT1, SMO, GRK4, TOMM20, TFAP2A, EIF1AD, DIAPH1, KRT8, TNRC6B, CREG1, SLC7A5, FBRSL1, MAP2K4, C6orf136, RNF139, UBE2G1, STX17, VDAC1, PACC1, VPS39, HM13,
CHCHD2, ELAVL2, TTLL11, ABCC1, SPTSSB, SRSF9, KPNA3, CHAC1, USP2, KDM3A, UQCRC1, KLC2, ARAP3, BMI1, CSRNP2, AXIN2, STK40, PGAP6, ARF3, CACNA1H, LAMP2, PREP, CD44, CTC1, ZNF516,
SENP6, TRIM24

Targets supported by HITS-CLIP, PAR-CLIP, TRAP, qCLASH (1):
- MYC (MYC proto-oncogene, bHLH transcription factor)

Targets supported by HITS-CLIP, PAR-CLIP, Western Blot (1):
- CDH1 (cadherin 1)

Targets supported by HITS-CLIP, PAR-CLIP, qCLASH (25):
RHOBTB3, QARS1, RPN2, MT-CO1, NRDC, MT-CYB, VPS13C, PAPOLA, PAPOLG, SCD, RCC2, ACTN4, MT-ATP6, MT-ND2, RAB10, SMARCC1, USP38, SFSWAP, CAV1, TUBB4B, MT-CO2, BZW1, RIMOC1, YWHAE, ARIH1

Targets supported by HITS-CLIP, qCLASH (5):
ENSG00000259529, ENSG00000268400, MT-ND4L, PABPC1, TMEM131

Targets supported by Luciferase Reporter Assay, PAR-CLIP, Western Blot (1):
- NFKBIA (NFKB inhibitor alpha)

Targets supported by PAR-CLIP (2360):
OIP5 PTTG1IP PBXIP1 DIPK2A KHDRBS1 DAXX ARF5 LITAFD COL19A1 CCNDBP1 TRIM58 DRD4 OSGIN1 GPAM LIMS4 ZSCAN26 PEX5 FCF1 FPGT SMIM10L2B FOXL1 B3GALT5 MRPS33 EFNA4 ENTR1
ISL1 CHMP1B GRIP1 PYM1 KNSTRN CBLL1 COX11 SNRPD1 PRXL2B GPRIN3 PIM3 ZMAT2 DACT3 EPN1 C1orf198 ZC3H12A NELFA CHRND TUBB6 SDHD DMPK PUF60 ZNF737 BTBD2 SUMO3
NUDT21 COA8 TCIM SOX7 RNF38 TFB2M PRAC1 HSPD1 MBOAT2 MTRNR2L3 CSRNP1 SLC41A1 DPCD MORN2 MTRR CD177 RAB11FIP1 NRDE2 TIMM10B ENTPD1 PLSCR3 PEX12 INTS5 HLA-DQA1 ANKRD13D
NDOR1 GABRQ MIB1 ULBP3 NRTN FAM50B NABP2 SKIC3 ZNF695 TRIM4 PPIL1 PPP1R3A GPBP1L1 HOXA11 EREG MRGBP TFIP11 TP73 PEF1 ZNF550 SLC6A15 FKBP11 CDCA8 RACGAP1 OBI1
NHSL1 STK36 SRPRA LEF1 CTU1 DHX8 PLCL2 MYLK3 CEBPZ GJB4 PIDD1 EPOP RDH13 PLCXD2 LIN28B KLF13 SVIP DNAAF3 FCGR2A FZR1 VMA22 EHHADH ZNF136 ZBTB35 MMP9
USF1 RPL38 EVA1C DPP7 ESAM HMGCLL1 PRKCA TCOF1 PPP2R5B GPR17 ARL6IP4 SLC39A8 KIF18A OR5B2 IFI6 ZNF525 STAT2 EOLA1 PSMD12 C11orf58 HELB MEF2C ATP5F1B FBXO30 N4BP3
BACH2 PEMT COPS7A ALG11 HDIP1 SLC35F2 POP1 NCSTN MSRA INTS15 ABHD8 ACBD5 FOXD1 RANBP3 SP2 NFATC1 MAPK8IP3 ABCG4 GREM1 COQ4 NAP1L5 VHL ZNF532 BPNT1 P3H2
SLC44A1 PHRF1 SCARF2 RAD1 RPRD1B FSTL3 TMEM200B ELMOD2 ADNP2 DAZAP2 INO80B CEP89 CXCL1 TRMT112 CD4 POLR2G MCRIP1 NOD1 STAP2 NUBP2 CAMK1 AMZ2 CCDC61 H1-0 CD81
SLC43A1 MTERF1 ATAD3B MAP1S FCHO1 CBS ZFP91 NFYB PPM1B MRPL14 BLMH MAGOH FAN1 ATF1 MRPL39 SIGMAR1 PIWIL1 JDP2 PPP1R16A RARS2 FBXO47 CC2D1A CLDN4 NPC1L1 USB1
GAB2 EYA2 HOXA3 FAM171A2 SPIN4 LIMD2 MUS81 B3GNT4 POR ASNSD1 PRR15 PTOV1 PTPRS METTL8 PDCL UBA52 SEMA4A RPEL1 PDAP1 ADAMTSL4 SELENOS ZNF117 KLHL26 PANX2 ITPRIP
ZDHHC3 ITGAL PCDHB6 ZNF217 FUNDC2 OTOF RRP7A EHD1 ZNF17 RAB31 RBPJ KANK2 CILP2 GPANK1 SLCO2A1 COX8A IFIH1 ARRDC4 CDKN2A RELL2 LRRN2 FSBP RPS19BP1 PHC2 NFIA
BTG3 COLEC12 PELO PEX2 TIMP2 KLK8 BCAR3 SLC36A1 DNAJC6 CMPK2 IL10 PI4K2B RPL19 SYT4 SMURF2 AJM1 XRCC3 DENND2D MAPKAPK3 JCAD CLEC2B ASB6 IPCEF1 SLCO4C1 NDUFAF6
ATF7 ZWILCH TRMT2A DENND2B SEPTIN8 TTC14 LHX5 SAR1A VAMP7 SIRT1 CUEDC2 STX6 PIP4K2C TIGAR MOSPD2 BMP2 CRY1 C2orf69 ATF7-NPFF CSPP1 TFAP4 COX4I1 PHOSPHO2 RALB MARVELD3
FKBP1C TOMM40L CCDC43 TRIM8 GPC2 EGLN3 HYCC1 HS6ST2 ST3GAL2 SRRM1 HNRNPA2B1 AGMAT C9orf152 DENND11 RCC1L GAS2L1 UNC5B NSMF PLA1A AREG RDH11 DRAP1 GALE NKIRAS1 GNE
ISCA1 TSPAN8 DHRS7B GPATCH3 BMAL2 COX20 BLZF1 PIGZ SAP130 CEP170B AP3S2 HILPDA HSD17B4 RBM8A PURG CHRM1 GABRR1 BLOC1S6 ZNF33B ZNF524 TMEM254 MAX MAEA SLC26A6 BCL3
AZGP1 GFOD2 GPR179 VIPAS39 SLC39A3 RAC1 HNRNPU RAVER2 ZC4H2 ZNF506 SORBS1 KCNH2 ZNF169 RPS28 DLX4 POP4 SNRK RAPGEF3 HSH2D CYP1B1 MECP2 BCL2L2 CCDC163 CCNK GOSR2
ZNF714 VCF1 BRI3 SORBS3 FAXDC2 ITGA3 GALNT5 SETD7 CIB2 RCE1 MTERF4 CYC1 HMCES RAB8B FAM241B VPS26C RAC3 RBM42 ZFAND1 SF3B2 IMPA2 DNAH6 TAB2 ABRACL NXT2
ASIC3 SYNDIG1L TCEANC2 CCDC82 C3orf18 TWF1 SSR3 LMNB2 PKP3 TPRG1L RBMX H2AZ1 ACTR1A STS ABHD14A WNT2 GPR161 SPEM2 MLX ZC3HAV1L TCEAL9 PMF1 BLCAP FRA10AC1 DBT
HGF FKBP3 RAP1GAP2 ALDH1A3 VPS33B ENSG00000258311 RPL7 WDR24 RAB3D CEP104 LEPROTL1 TMEM116 FIGN ZNF547 SERTAD2 ZXDA WIPF2 UTP15 MAGEA3 TRAPPC3 DCUN1D1 BET1L TJP3 RPL37A MYRF
FOXE3 DDIAS TRMT10C RASD1 RAB11A DTD1 IGF2 LRP4 SEMG2 CFL1 N4BP2L2 ZNF766 MBD1 TXNL1 NUP43 RNF40 UBR7 MFSD12 UQCC4 CNP TGM2 ZNF880 SELENOI POLR2H PRX
PDPK1 CDC42EP1 MARCHF8 WDR82 BHLHE22 PRXL2C USP21 GTPBP6 LRRC70 KRTDAP ERRFI1 FBXO27 EIF3I UMPS THAP6 RMI2 PRKAA1 AIDA DMBT1 KIF2C ZNF134 IFIT2 SPINK6 KCNK1 JRK
SH2D2A IDI1 TBC1D5 EIF1 ALDH3B1 NIT1 B3GNT5 GLO1 TMEM127 CCR7 WHRN ZNF226 HELLS DDHD2 CHST6 ZNF45 SASS6 TTC21B RRP15 RPL23 ADAMTS6 BID ZNF248 PANX1 ZNF845
DOCK10 IDH3A RASGEF1A RPL27A RIMBP2 TMEM198 ZNF484 IL1R1 LINGO1 NSUN3 MRPS18A IFT38 RPL8 RNFT2 GPN3 LYRM7 ZNF865 VSIG10L RAPGEF5 PRR3 CCDC6 PPM1D SETMAR FARSB CHAF1A
RRP1 ZFP62 SLC25A12 MANBA TAFAZZIN TCF7 PIK3CB GTF2IRD2 OSBPL3 NIP7 AHCYL1 SIX2 AQP3 CYP27A1 GFUS TMBIM1 MPZ APTX PRKCD GATM NMU NUF2 NRXN1 GLI4 PSD3
KLRD1 ZNF460 CNTF RPH3AL PKIB AOC3 APOBEC3C ARHGEF2 PARP12 S1PR1 COPS8 VRTN ABCA7 PPARGC1B ZEB1 CD58 CFAP20 ANKRD46 ZNF605 FRS3 INPP5E UTP23 PARP1 CD80 HINT1
HDGFL2 TMEM256 RELL1 KLK10 RGL3 ACP3 H2BC4 GPR65 DGUOK GUSB ZKSCAN2 STAU2 FAM177A1 DVL1 FAM3A SAP30L ABCC4 PFDN6 FETUB ZFP69 DKC1 PPM1J BMP8B EPB41L4B PYROXD1
RCC1 STN1 SPATA6 RUNX1 H2AC13 ITGB1BP1 GPR176 PCNX4 LIG4 JAK2 CX3CL1 SLC60A2 OAS2 KITLG PIM1 MTNAP1 HTR1D TMEM120B ZNF343 SERPINB8 ZNF586 THAP4 STMN3 NUDC PCDHB15
SENP5 YIPF7 NUDCD3 NAP1L3 CTDNEP1 PPP1R15A SYPL2 TRIM62 TRPC5OS ZNF473 TRIM5 PISD GLE1 NDE1 C18orf32 PATJ RHOU TTC7A HMG20B RAB35 LY75 TRIB2 GLRX5 WDR91 SMTN
CPZ RGCC ADD3 TUSC2 ZNF621 SLC39A7 CFAP61 ZNF574 PPP6R1 OLFML2A R3HCC1 TEAD3 GRIN2D ZNF443 UBAP1 ZNF711 CBL NOL6 PBX1 BBC3 ZNF518A AGPAT1 EEF1E1 TSEN34 SRCIN1
TRIM3 RNF39 LIPG ZNF850 NOP58 CHMP7 LRRC8E RPLP0 SH2D4B TP63 AARS2 FBXO25 ACADM HSPA5 TMEM223 RTKN EXOC7 ZNF99 CDC42BPB MEGF6 ZNF432 TRIM59 NSG2 FAM20A MAMDC4
SLC16A5 SPATS2 GPBP1 ACSM3 CEP19 PABPC1L PRSS45P RASL10B CHM BAG3 TMEM216 WDFY1 ATAD3C RAB14 ZNF776 TMEM126A ORAI1 RPL41 NINJ1 CCN1 OTUB2 TRMO NCAPH BCKDK PCTP
HOXA9 ETV5 ZNF490 ZNF274 CD276 MST1R ZNF789 CLMN EPHA5 FOSL1 NKX6-1 PRDM2 NOL9 OTULINL ATOSA ZFX PAIP2B RRAS SMIM8 PAFAH1B2 ITGB2 C2 DNAJC16 PNPLA3 TXN
TOE1 ABHD14A-ACY1 SLC30A7 NRSN2 ARL14EPL PDE2A LDLRAP1 DPH6 CDH3 EIF2B5 POLR1H WARS1 ENTPD4 CCDC137 UBE2A GJA1 NF2 PRDM10 SYVN1 ATP5PB WAS CHMP3 GTF3C5 FAM78A RBM7
DUS3L MEMO1 ITGA2 AMMECR1 MSANTD4 AFF3 WWTR1 ORMDL1 OR6A2 SQSTM1 NECAB3 BCS1L STXBP3 TUBA1C ZNF566 CEP95 SPHK2 TMEM138 ERCC4 LMF2 PDK2 ABHD17B RAPH1 DNAJB4 ZSCAN29
TMEM79 PSEN2 LINC02693 RAD54B ANG ACAP3 IL2RB CCDC144A ARHGEF11 PHF14 IFITM2 ZNF597 SH2B2 PFDN2 MFAP3 UBE2I THSD1 MIEN1 NME6 CKMT1B MYH14 MRPS23 GSTO1 PNISR HSD3B7
MISO1 DCAF5 F8A1 FAM133A TEX19 JADE1 RAD23A EMC4 AQP8 ZNF438 POLR2F RRM2B POC1B-GALNT4 DAZAP1 S100A11 RABL2B CTNNAL1 NEURL1 SLC29A3 CST6 TMEM70 C2CD4C PIK3R5 VWCE UBE2D2
BCL2L13 RPL28 ANKEF1 MRPL54 GTPBP2 LYRM2 TRIM39-RPP21 RESF1 CHCHD6 ACTA1 RPAP2 CDR2 SDF4 SFI1 MAP2K2 IRX5 RUSC1 HOXA6 SLC9A3 NSRP1 SPOCK2 SNAPC3 CYBB TMEM156 DPH2
ZNF235 ARF4 OASL C8orf33 ARID3B EBPL TERF2IP LDHA ELOVL3 SZRD1 FAXC DZANK1 RETSAT TOMM22 CENPQ SLC20A2 MRC2 UBE2E3 ESS2 C3orf38 NUDCD1 MRPL19 CWC25 CENPL CEBPZOS
YWHAQ MEX3D SDHA TRIM21 ADGRE1 ELP6 NLRC5 SYDE2 MED21 SEC14L4 TBCK CTNS BTNL9 STING1 ALG10B DDX55 POMT1 DPYSL3 NME4 METAP1 PAAF1 SLC25A38 DMAP1 CHML SBF1
PKN3 TNKS2 TBC1D30 GDPD3 NOM1 PNPLA8 SLX4IP STK35 SERINC2 C14orf119 ZSCAN22 MCRS1 PLAUR F11R SAP30BP COL11A2 SLA KMO HDAC2 AREL1 PSMG4 CTDSP1 EXOSC2 SMYD4 RASGRP3
CD69 NDUFA9 KIF26A MIMS2 CBX8 SFXN2 SLC9D1 MAL2 CFHR5 FAM117B FASTK DEDD2 ABHD15 EFNA2 HES2 NCKAP1L MYO1F C19orf53 ECHDC1 DTYMK RAB24 PPP1R3E F8A3 LAMB3 NUP88
KXD1 GRIK2 TSPO2 TRIOBP RNF126 HNRNPC SAMD4A SP6 BSDC1 ADD2 SLC37A3 FAM53C HGH1 STK11 ARPC3 HNF1B NAA20 ATP1B1 PRG4 JMY DEXI GMIP UFSP2 OXR1 CLK1
SNX1 RPS11 RUVBL2 TMEM25 PODXL2 FLVCR2 POLR2C TMEM123 PSMC3IP CEP44 LYRM4 RCBTB1 TMT1B RNF207 CDX2 ARHGAP30 MAGEA2B PRKAR1A ZNF511 PARP9 GALNT6 KARS1 PPP1CA MAGEA12 MRPS14
MPZL3 MKS1 HS3ST1 CREBZF S100A14 ZNF92 ZNF320 GCA ZNF358 DPM2 TAP1 NEIL3 PIGK TNFRSF1B C1orf159 AL035425.2 SSR1 PDE4A CCDC186 YBX2 DNHD1 NBPF14 BEX4 STMN1 INTU
GAA KCNQ2 SNX8 RBM28 HOOK3 OAZ2 LSM3 DHX16 CSNK1D NECAP2 FES GPR108 THAP11 DCAKD ANO9 DYRK3 BLACAT1 CYSTM1 CCDC117 IQSEC1 FIZ1 TSN TJP2 PRPF38A BSCL2
ADGRG2 RPL6 SBK1 MMP24 FBXL6 ZKSCAN3 CLDN12 CSMD1 OR5B12 CDCA4 PCDHGA10 RPS9 ZNF672 BCL6 SPEG GJB7 RAB18 RIOX1 PNRC1 CDA FRMD4B GALT ENSG00000258881 ZNF280C TMCO6
POLK NUCLEOLIN SYS1 RPL35A ZNF91 KLLN LTB4R MYO15B ZNF189 HPS5 GCLC RAP2B C1QBP ZNF138 MMUT ENDOD1 OSGIN2 DMTN CDC25C ANO3 TRMT61B MEP1B ENHO FHL3 NAGA
DOHH KLF2 TMPRSS2 CLEC2D MBTPS1 VSIR SNRNP27 CCT7 LAMC3 POLR3K PLA2G6 ZBTB8A PLAU GRPEL1 PARP2 INPP5K ECT2L PPIF UROD SRA1 SYBU ZNF394 RB1 HNRNPH1 RPS29
CAMK1D DRG1 CRAT TACC1 CCDC9 NLGN1 ZNF143 TSTD1 MAOB MX1 SP140L IFIT3 SPC24 ATP5F1C PLEKHG2 ADCK2 PPP1R37 GABPB2 URGCP RER1 VDR MTHFD2 NBDY LINS1 PARM1
ABHD5 ASAH2 RCN2 DPP9 VPS52 FSTL5 JPT1 USP6 QTRT2 KIAA1671 WDR81 HSPA2 RBM3 P2RY10 MXI1 TMEM183A MAP4K2 ESD PRDX4 FGF13 C3 CA3 ZNF397 TARDBP GPR150
RTF2 NPR2 PCDHB8 ARHGEF1 JMJD8 HPRT1 SHISA5 LYPLA1 SNAPC2 TMEM68 IL1RAPL1 TOR4A HAUS8 GPR180 EXOC3 KIF3C ALG12 FAS MEN1 UBASH3B H2BC15 GATA2 ZNF681 NEK2 FHDC1
WNK4 TMEM41B PAF1 KSR1 RAB3A TRIM65 PCDH7 KIAA0319 NIBAN2 TCF3 SFPQ TRADD PPARD ACP2 ACADSB POM121C TRIB3 ALKBH8 CABLES2 ZNF429 ANAPC5 PLRG1 C2orf42 TADA3 ZNF664
ICAM1 TOX2 F2RL1 STAT6 ACYP1 PCBP4 OR51B4 ISCU RMP64 MZB1 HARS1 ALYREF MED7 NKX1-2 SLC2A2 POLR2E YIPF5 MED16 GLMP C18orf54 PLA2G2D UQCR10 MRPL28 BANF1 ABCF3
PEX14 ZNF777 EAPP MEAF6 MTO1 OSER1 LRRC3 RPL7L1 SMAP1 LDLRAD4 FBXO48 NOC4L PFN2 BCL2 PRRT4 INHBA PLCB3 FLRT2 AMN1 LDHB MRPL37 OSGEPL1 SLC9B2 FKRP CARD8
ZNF417 ALKBH5 ATXN7-1 BCL2L12 ZIC2 RFC1 PRR5L HOMER2 PARP11 STK24 KRT81 KLF16 ANXA4 RTL8A PSMC4 ASPH ATE1 MOSMO UBE2C PLPBP RIPOR1 TBX3 H2AZ2 EEF1AKMT2 ZNF738
PICK1 NEXN ANKRD13C GCNT2 RPS6KA5 ZNF480 KIFC2 TRAPPC6B PSTPIP2 ETFRF1 PDE4D TGIF2 STK11IP CHAMP1 AHNAK ZNF629 PAXBP1 TKT MAD2L1 PCDH15 GOLGA8B NUDT5 RAB11FIP5 FASTKD4 CDKN2AIP
NKD1 MDFIC NDUFS3 CHPF ETFBKMT PTPN2 EEIG2 NRXN3 HASPIN CADM1 EEF2K FCGBP PYGO2 MED10 NALF2 ENSG00000285382 ZNF641 HBEGF CD274 NCAPG TAF1 AK6 ADAMTS18 VPS37C ALG9
ATXN10 IL1A PRRG1 COX7A2L DMAC2 ZNF266 PSMB3 ARRB2 FBXO46 ZNF724 POLR3G ADGRF1 BLOC1S1 SF3A3 ZNF701 CCDC59 HERC6 SIRT5 ARHGAP5 RASSF8 CWC27 PCSK1N POLRMT IFI16 SHFL
TRIM38 RAET1L RBM39 PLSCR4 FBH1 SLC1A3 PALM NMT2 ZNF510 ZBTB3 KRTCAP2 GAS6 CSTF2T DYNLRB1 DUSP2 RHNO1 AUP1 UTP4 EIF3H SPMIP6 GTPBP3 ST3GAL1 GCSAM FGF18 S100A16
SIRT7 SEMA4B LIMS3 CTNNBIP1 ATP10A NFYC CD53 NONO HTRA2 SNX19 IP6K2 ISCA2 RBBP8 HLA-DRA RIOK3 FANCC SLC12A9 BCCIP ELOB ARF1 THOC5 PSMD11 LMO3 IMPDH2 IKZF1
SMIM15 LAMTOR4 UBE2S UBE2V2 EIF2AK2 AZIN1 PGGT1B MOB1B BLM ZNF141 PMM2 ZNF780A TPO PPL ZNF341 TFR2 GPR174 KCTD6 DDX39A CMTM7 NAPG NAA80 PHOSPHO1 INTS7 PEX5L
ZNF223 BTN3A3 SLAMF8 NHP2 GATB LSM12 APOL1 PDCD2 VGLL4 FCMR BCL7C PRSS12 TDG P4HB CD68 SWAP70 ANKLE2 ATF5 NOPCHAP1 CTNNA1 ABHD13 EME1 ZNF513 IRF1 FAM110A
BRK1 PCDHGA12 DCBLD1 PLK1 ADRB1 MAPKAPK2 TMEM225B CIDEB MICAL2 RAD51AP1 NLE1 MTHFD2L ZNF366 SEMA3C CACNA1G RSAD1 ZBED3 BTN2A1 ABTB3 WDR4 MGAT5B AP1S3 PRDM11 FAM120C PROSER2
ZNF675 KREMEN1 NXPH4 DDOST SH3BP5L PCDHB2 HOXB3 TENT5A CDS2 THUMPD3 HDHD5 ZSCAN9 RBAK IFRD2 NDUFB5 RBM20 SIGLEC1 SLC35E3 BRMS1 TEDC1 CHKA TFCP2 EFHD1 SLFN13 GRHL3
CENPH ATG4C TGS1 RPLP2 SDR42E1 SAMD1 PWP2 ADAM15 ADD1 ZNF430 MED19 GTF3C6 MED8 AK2 IRAK4 PCK2 EXOSC7 CDR2L NUDT14 PIK3CA PTTG1 USP6NL SERPINB9 AGPAT2 CLK3
CKAP4 DENND3 SLC37A4 STAG2 COQ6 SLAMF7 ZNF197 MRPL42 PPM1L SPON2 ZNF347 MMAA GNS TBXA2R ATRN COPS5 POLM IFT43 DONSON NYAP1 HBS1L SH3BGRL3 EXOSC9 SHC1 SLC71A3P
MUC4 CCNYL1 SLC35G2 RPS25 TNFRSF10D ZNF230 MPC2 PUSL1 CD226 RPP21 CNTNAP2 UBE2E2 ZNF551 CAPN5 ARL4A C1orf52 RAB36 COPZ1 ETV1 DDX47 DNAH17 ATG5 COL2A1 GTSF1 WDR83OS
RPS15 MTBP ZNF316 CD74 BAG2 E2F1 IFI44 TRIM13 CLCC1 AEN ZNF559 DNM2 C4orf46 ZNF682 RABL6 DYSF TRIM47 HMGCR LDOC1 SLC35B3 ZC2HC1A TMEM39A MCCC2 TMEM52 MPDU1
TBC1D1 CEACAM19 NUP62CL KLF6 SUPT20H DZIP1L SYPL1 RNPS1 CDKN2B TNIK CTPS2 CAV2 SUCNR1 SIM2 TMEM94 EPS8L2 ORMDL3 ZBTB38 ALDH3A2 TPK1 ZNF180 CLIP4 DPM1 LUC7L NAIF1
TESK2 PLPP2 RTN4 KLHL7 GCC1 MARCHF4 CERT1 KAZN HNRNPAB HSPH1 CLCN3 EIF4A3 PIK3C2A NR2F6 CMTM8 PRSS21 RNGTT NDUFS2 CDCA5 CYREN PTCH2 EGR2 PSMB9 WLS ATP13A3
POLR2M SLX4 PIK3CG ARHGEF9 RPS23 STEAP4 VPS53 MNX1 KLK6 RASIP1 TNFRSF10B ARHGAP45 ARPC5 NGLY1 CPA4 OST4 RPL13 SPRYD7 TM6SF2 SACK1G APBA3 SNAP29 ZFP30 DXO TK2
MTMR2 ODF2 PTMS DBR1 PPP1R7 PRELID3A ZNF225 TCF20 ENSG00000255730 PTPRC HSBP1 RNF125 KLHL20 SUFU LY6G5B ARHGAP33 BAX SLC35F6 TMEM102 CAPZA2 CSNK2B C1orf116 PIP5K1B PNO1 ARGLU1
SEMA4G PCLAF KCTD7 UBXN2A CDCA7 ZFAND2B ATP5IF1 GPR162 ZNF626 RNF111 PKDCC DCP1B KRR1 C1QL1 TRPV1 H1-2 C19orf47 FAM3C RAB5IF CHST15 TEX261 ZDHHC6 IER2 ZBTB45 USP39
EIF2S2 PUDP HDAC9 MOB3A CWC22 ZMAT3 H2BC12L THRA SYNE3 NSMCE3 WDR5 SGTA PARPBP HDGF TMC1 DNMT3B IPO4 SGSH AIG1 ARHGAP23 CYP2S1 CKMT1A ZNF607 ENSG00000262660 JPH1
VWA1 URI1 TKFC SSH3 CCDC28B TSNAX ZFP1 HADHB XTBD1 JMJD1C MLF2 ECHDC2 PPM1A GPS2 FBXO7 SHC3 PUM3 LSM2 SP100 PGAM5 SFXN4 POLR1G JMJD6 MYDGF DISP2
PPWD1 TOMM7 PEX7 ABHD4 FIGNL1 POLR3A GUCA1B SEPTIN3 VMA12 CACNB3 RING1 HPF1 IL6R GPM6A LSM1 ZNF251 BRAT1 HSPA4 ZNF28 KIAA1586 TNS3 GAK CLPTM1L YTHDC2 SLC10A4
KIF24 ENDOV ELFN2 IWS1 OR10A4 PPIA MAVS PML DPYD MAP2K3 ZNF317 SLC8B1 RHOH RFT1 ZNF740 OTUD4 TICAM1 PLOD2 SLC39A10 BUB3 ENY2 FAM219A MSN NQO2 MRPS16
ANKS6 KDF1 LRRC49 FBXL16 MLST8 FBXW5 ZNF202 NEURL4 IRF4 BCL2L10 ZBTB48 AIM2 ITIH1 TPD52 SLC25A46 ELMO2 SARM1 DUSP12 C21orf91 BNIP3 DIPK1A PRMT2 FICD LIX1L GINS4
NEU3 TMEM242 CYB561D1 TNFSF12 SLC30A4 TNFRSF8 ZNF395 GSTP1 SCAF1 C15orf40 ZFYVE28 CDC42SE2 EIF1AX TSEN54 LRP3 STK17A MAK16 VRK3 TUFM SLC2A13 LHX9 DRC8 PIGC ENSA FAM43A
CDC14B HS6ST1 SLC39A9 RWDD2B ZBED8 SLX1A RXFP3 KCTD17 TPM2 SIK3 PIP4P2 SYT14 SLF1 SLC25A11 MBL2 SATB2 POLL RSRC1 SHISAL1 FAM193B ERP44 SACK1A NUDT22 KLF8 LYG1
ALG5 FNTA QRICH2 SNX15 CCM2L ASB7 RPL36 ZNF620 HVCN1 COMMD9 MEIS3 RHBDF2 H2BC5 PTGES2 TCP11L1 LAP3 NUDT16 TMEM80 BTLA PPARGC1A IFNLR1 ANO1 CAPG RPS19 SAMD9L
CAPN10 FLT4 TOR2A PRELID2 LITAF RRP1B HNF4G CALCRL RNF181 PSPH IFFO2 KCNQ3 MT-ND1 VCL PCDH10 WNT16 CMPK1 PCYT1A CLIP2 AFF1 SPATA20 PPHLN1 SEM1 SLC35E1 KCTD1
KLHDC4 TRIT1 ESCO2 NGRN CCNJL TMEM230 TBC1D10B CORO1A TECR OR8G5 PEPD GARIN1A PSMA7 ZNF614 RBMXL1 PGD SH2D3A CIART DHX37 TAOK2 AASDHPPT ENSG00000197991 TCN2 NTMT1 GTF2IRD1
HLA-A DRC4 TM2D3 RASSF4 ALPK3 ADAM8 ZBTB25 ADRM1 EN1 RPAIN LEMD2 JPT2 SLC25A43 CEP128 YJU2 INIP ARPIN COMMD2 UNC79 ZSCAN12 IRX4 CPSF3 ATXN3 BEND4 WSB2
RPL10 KLHL28 GLB1 SAMTOR PAX9 ZC3H18 PNMA1 STXBP4 ZNF678 KIAA1143 ZNF260 PDP2 PPARA CDC42BPG ZYG11A POLR2A EVI2B RIMS4 ZNF706 C1GALT1 CFAP263 MYG1 RND3 JTB BNIP3L
HDAC7 HSD17B8 ALDH4A1 ZNF10 SUPT4H1 MOSPD3 TARS2 ANKRD42 ZNF558 VBP1 ZNF385A ZCCHC10 SYT11 TMCC2 TRNP1 SMG6 PIN1 FRMD1 MRPL17 ISYNA1 COX16 ABHD17C BABAM1 RBM43 H2BC26
BASP1 METTL21A CPXCR1 H2BC12 CIRBP ROS1 NCAPH2 NUP85 PDP1 PYCR1 FOXL2 TRIM9 SYT16 C22orf46P GADD45A EMP2 POLR3H INTS11 NEO1 FXN BACH1 ZWINT TOP1 IBA57 TCF25
BAG1 MTX2 TMEM192 ZNF549 GSKIP TTC33 LLPH ACSL5 PSME3 CEP20 POLR2K CD83 CLP1 SMAD9 KLHDC10 RPL22 GINS1 TAPBP STK17B ACTA2 ALG10 STYK1 GLI1 PTCD1 TTC39C
CCNB1IP1 STIL CCDC174 DNAJA3 TAF13 HAUS3 ZDHHC24 EIF3F AP3S1 TMEM9B KCNH3 CCDC91 GMPPA ZNF726 ZGPAT ZBED5 FEZ2 KDELR2 MOB3B PRSS23 TGFB3 CTTNBP2 SLAMF6 PAFAH1B1 PPM1G
WDR62 RGS6 ZNF382 SMOX SGPL1 ZNF544 FAM234A RPL3 B3GALNT2 RABL3 ZNF800 EMD TP53I11 KLC1 BUB1B PABPN1 AKAP19 KLHL12 CDK9 ULK3 OR5K1 ADORA2A AKAP8 STAMBP TMBIM6
SP3 C16orf46 GGACT MPHOSPH8 ADGRL4 B3GNT3 UBL4A PITX2 ZNF691 MRPL49 PNKD TSPAN15 SEMA3A ENO2 BICRA DSN1 CD48 IRAK1BP1 SETBP1 GSTA4 INO80E LRCH1 TMEM177 MAGEA6 SLC44A4
MCAM RSKR SMUG1 ACVR1C ALOX5AP SEC31B UQCC1 SYTL4 RPUSD3 RAB4B CREB3 KLHL21 CDKL5 ZNF329 PCBD1 PLPP3 JCHAIN HCFC1R1 RECQL5 EFNA3 ZNF436 ATP5ME RPS6KC1 PA2G4 BLOC1S3
H2BC7 CRTC1 PRPS1 CENPO HOXC6 CUTC LRRC8C ITGB1 KANSL1L PRCC MED9 DLAT GMCL1 GCH1 CRK METRN PLEKHO1 TNFAIP2 C8orf82 NDUFV3 RNASEL CA13 STMP1 CHST9 CAST
EXOG CIROP KBTBD8 RHOF DDX23 STK38 IFI44L TNRC6A PCMTD2 CAAP1 MAGEC1 STX1A GTSE1 STON1-GTF2A1L MYH3 ITPK1 CXCL10 FERMT3 NGFR YIPF4 PRPF3 SGO1 MTA1 MED6 ENSG00000285304
C2CD2L ZNF568 TUBB4A WHAMM TRIR SIPA1 ZNF570 CUL9 GOSR1 SLC9A5

Targets supported by PAR-CLIP, qCLASH (3):
BIRC5, ZNF70, TBC1D2

Targets supported by qCLASH (4):
H2AC14, HAUS1, PHKB, PSPC1
